Organism: Homo sapiens
Source: ChEA3 tissue library, innate immunity
Content: genes co-expressed with the factor in samples of this tissue

Co-expressed genes (300):
NUP160 TIGD2 CCDC77 PIP5K1A CASP8AP2 RPS24P17 ZBTB33 FCF1P2 CD2AP ATP11B C5orf34 SLC15A4 RBL1 ZNF705EP CIP2A NUP205 TDRD1 NUP153 RP11-717K11.2 FCHSD2 C12orf75 HEATR1 GLT1D1 TASL SYCP2L
URB2 SMC6 CTD-2561J22.2 SPATA24 SLC9C2 RP11-637O19.3 HOXB4 SENP1 ZNF137P SCAF11 FAM221B IKZF1 ZNF852 SFMBT2 FTLP14 XRN2 ITCH BAIAP2L1 XRCC5 KLHL33 VIRMA GPATCH11 PLAC8 CDH1 ZGRF1
DCK CNOT8 UTP20 UCK2 CTR9 SSR1 RP3-468K18.6 TLR7 ZNF613 ZNF45 SLFN13 MNAT1 TARBP1 PMS2P6 ZSCAN32 DHX15 SEL1L3 RNGTT SLC7A6 ZCCHC8 BAZ1B PDS5A ZNF564 VN1R42P IRF8
TTF2 BSPRY SF3B3 WDR64 GMCL1 CNOT1 STIL ARHGAP42 SMARCD1 AC005682.6 TXNDC5 SCML2 CYB5B USP10 ATE1 BORA TNPO3 WAPL ADAR INTS8 HEATR5B NRDC DNAJC14 WDR75 NOC3L
INTS6 SUB1 USP45 RINT1 MCM8 KDM5A DGKE RMI1 ZNF234 ZNF551 C21orf91 NUP50 RP11-540B6.3 RPS6KB1 JCHAIN RBM27 NSFP1 POLE3 IFI16 OFD1 KNTC1 IDH3A LMNB1 TCF4 L3MBTL3
RFWD3 RP11-927P21.12 MAP2K6 RP11-30L15.4 C5orf22 TRAPPC8 IL18R1 PIK3CG GEMIN5 FYTTD1 USP15 ZBTB39 CDR2 MBL1P MYOM1 PPAT MPHOSPH9 DCLRE1A LBR RP11-228M15.1 SNRNP48 TMF1 UGCG MYO1H ARHGAP11B
MARS1 PARPBP TASOR2 RP11-551L14.8 DNAJC12 SIGLEC29P CCT2 ASCL4 TGS1 NKD2 CTCF ZNF227 MYOT HMGN4 AC006130.4 LCT POLB SUZ12 GINS1 ZNF789 VN1R83P PRPF40A NUP155 RP11-582E3.4 DCLRE1CP1
NUDCD1 ZNF107 KHDC4 RP11-356M20.1 DHX9 SIGLEC28P DHTKD1 ATAD2 UBE3C BTAF1 HOXB3 CTD-2245F17.3 AC105402.3 MTMR12 TASP1 NUP210L TRRAP MTPN ANAPC1 ICE1 SLC12A3 NOL11 SMG1P5 IQCB1 GUSBP4
ENAM PRP4K EPRS1 GTSF1 TRAV22 RP11-347C12.12 HIGD1A SPDL1 KIF14 PRIMPOL RPL9P33 PPP1R8 NFATC3 TMPO JADE3 PRAC2 DDX18 RP11-463D19.2 ASF1A IFITM5 CAND1 TIMELESS KCTD19 XIRP2 UTP6
DNM1L CEP192 RP11-457K10.2 IREB2 IRAK4 RP11-15E1.6 LSG1 API5 CCAR1 RP11-536L3.4 RP11-346C16.6 EPB41 LY6G6F FAM81A ANKRD61 YME1L1 MRGPRE CSN1S2AP MNX1 ELF1 FGFR3P5 DEK LARP7P4 COX7BP2 RP11-57A24.2
OR4A46P OR2G3 RP11-508N12.3 MRPS21P2 RP11-344N17.13 CNN2P2 RP11-44K6.5 RPL7P31 RP11-552J9.14 RP11-208G20.3 RP11-578F21.3 ADAM1A KCNK1 POLR2B RP11-449H3.1 RP5-1003J2.4 RP11-621H8.1 MTND1P35 CTC-412M14.5 MKRN6P EIF3E RP11-57G10.1 HSP90AB1 PDLIM1P1 SAMD9L
AC018634.9 BRI3BP CCR9 RP11-381O7.3 ZNF207 ABCE1 TCL1A RP1-179N16.3 RPL7P29 AC093166.1 ATP8B2 ATP6V0A2 BOLA2P3 AIRIM XK MED1 LIMD1 PBK PPHLN1 ABCB10 RUMY3 SEPTIN7P6 PIK3CD CERS6 SRPK1

Transcription factor: ZNF175 (zinc finger protein 175)
